Relations of Homo sapiens COA7 in MSigDB transcription factor motif sets, through Pathway Commons

COA7 has its expression controlled by MAZ; SP1.